Transcription factor: PROP1 (PROP paired-like homeobox 1)
Species: Homo sapiens
Database: ChEA3 tissue library, other lower GI
Content: genes co-expressed with the factor in samples of this tissue

Co-expressed genes (300):
AC019129.1, NTF6A, RP11-642D6.1, KRT18P33, AC012354.8, RP3-450M14.1, RP1-49C23.1, PSMC1P8, RP3-339A18.3, COX7A2P2, RPL31P63, ARF4P1, EIF4A1P8, BPIFB4, RP11-205A8.3, CGB1, RP11-302F12.2, TRAV26-1, RP11-15H7.2, AKR7A2P1, LRRC53, UBE2FP2, CTD-2022H16.3, HNRNPA1P65, RP11-33I11.3,
SLC32A1, CTD-2301A4.1, TUBBP6, LCN1, TRBV9, HSPD1P7, RP11-1217F2.9, SETP6, RP11-434C1.6, RP3-520B18.1, ATP6V0CP1, TCF24, RPL7L1P12, RP11-777B9.4, RP11-627K11.3, RP11-115C21.4, KLF17P1, VN1R12P, RP11-109N23.5, RP1-290I10.2, TEKT5, GNAL, FTLP10, SLC26A9, KRTAP2-3,
CRIPTOP5, SPMIP11, TVP23BP1, POU5F1P6, UBXN10, PADI1, EIF5A2P1, ANKRD23, EGLN1P1, FOXI3, TEX101, RP11-666O2.5, TPM3P1, GAPDHP67, RP11-298C3.2, PLET1, G0S2, OSTCP8, PPIHP1, AC005480.1, EFNA1, CES5AP1, AC104843.3, RP11-90P5.1, RP11-66N5.2,
ANXA2P3, DDX11L10, NDUFA3P2, CDC37P1, RP11-4K3__A.3, XXBAC-B33L19.15, GAST, RP11-545M17.3, RPL27AP, PGBDF, FAM27E2, CRYM, NT5DC4, RP11-268I9.1, MAL, AC006028.11, TAS1R1, PLA2G10, FKBP6, CBX5P1, CDA, KRT16, WDR91, THBD, HSP90AA4P,
TRNP1, S100P, CYP2G2P, ZNF555, AC092106.2, RPS24P18, LBP, UBE2V1P1, LY6G6E, ESRRB, CSPG4P3Y, CSPG4P4Y, RIPPLY3, MFF, RP13-585F24.1, RP11-99A14.1, RP11-93M12.1, HAP1, TTC29, RP11-10F11.4, RP11-106E7.1, RP11-216P16.4, MTND4LP19, AC024082.4, AQP3,
KDSR, NPLOC4, AC079395.1, AC007919.19, RP11-639F1.1, RP4-612B18.3, GFI1B, PDIA5, OR9H1, ACTG1P9, PCDH17, RP5-1115A15.2, CSAG2, H3P38, CYB5B, CFAP206, PRAMEF19, RP11-93I21.2, RP11-640N20.5, NIT1, PMPCAP1, MFSD12, CTD-2509G16.1, RPSAP50, RPL30P7,
PSTK, TRAJ25, NIP7P3, MTF1, RP11-404K5.3, AC010522.1, KIAA1755, SFN, TGM7, MANSC1, IFIT6P, RP11-597A11.3, RPL7P52, MTCO3P21, RP11-586D19.1, RP11-310N16.1, SLPI, FAHD2P1, HNF1B, LGALS17A, SPDYE14, RP11-857B24.3, PNO1, DEFB1, KRT24,
PRKAR1AP1, ATG13, RP11-428G5.7, NECTIN4, RP11-259G18.1, LYPD3, MT1G, C12orf75, IGLV1-62, RP11-569G9.7, CTC-503J8.2, RP11-211A18.2, HABP2, CMTM7, NAPSB, GMPSP1, PPP1R8P1, STAU2, RP11-1348G14.1, GGNBP2, RP11-435I10.4, AP000344.4, PSMA2P1, CACNG6, RP11-307A17.2,
IZUMO2, COMP, MTHFS, STAG3L2, RP11-271C24.3, OTUB2, RGS14, RP11-206L10.17, MSLN, DDX39AP1, AC083855.5, SLC36A3, TMEM63C, MTND4P11, VASH2, FAM90A17, SLC6A12, DBNDD1, CCL16, AC007253.1, MT1H, CFAP221, MTND2P9, RP11-413E1.2, INHBE,
RP1-81D8.5, TMEM78, ACTP1, CXCL14, RETREG1, CA10, RPL34P26, AC096582.8, TMPRSS13, ANKRD53, RP11-973N13.5, LETM2, SLC4A8, KRT7, LPO, SLC30A2, AC023491.2, NF1P8, CD300LG, DMTN, RP11-81A1.3, DHTKD1, RP5-944M2.4, RP11-551L14.7, DEPP1,
TSPAN1, NAPSA, EDN1, RP11-144A16.4, DSTNP5, TMEM169, FAM90A10, ST20-MTHFS, AP000403.3, OR9R1P, MRPS2, RHEX, HMGB1P9, PLAAT4, RP11-432M8.13, NEK11, EEF1A1P21, KLHL2P1, OR9G4, RPL7AP57, CTC-320C6.1, TRMT112P2, PRSS48, MST1R, ST6GALNAC2,
HRH1, TBC1D24, PPP1R3G, RP5-1057J7.1, TMEM92, RP11-34P13.15, HSBP1L1, GSTO2, FXYD3, SEC11C, KRT18P66, DESI1, MED18, ADA2, ANP32D, TMPRSS4, STC1, TTPAL, BACE2, PSORS1C1, C6orf141, CCDC144CP, KRTAP10-13P, LDHBP1, RP11-140C18.2
